# pla2g3

Organism: Homo sapiens
Source: Harmonizome dataset GeneRIF Biological Term Annotations
Set type: biological term
Association: gene-biological term associations from literature-supported statements describing functions of genes
Measurement: association by literature curation

phospholipase A2, group III. This gene encodes a protein that belongs to the secreted phospholipase A2 family, whose members include the bee venom enzyme. The encoded enzyme functions in lipid metabolism and catalyzes the calcium-dependent hydrolysis of the sn-2 acyl bond of phospholipids to release arachidonic acid and lysophospholipids. This enzyme acts as a negative regulator of ciliogenesis, and may play a role in cancer development by stimulating tumor cell growth and angiogenesis. This gene is associated with oxidative stress, and polymorphisms in this gene are linked to risk for Alzheimer's disease. [provided by RefSeq, Apr 2014] (NCBI Entrez Gene Database, 50487)

Genes (3):
PLA2G10 PLA2G2A PLA2G3
